GO term: leukocyte adhesion to arterial endothelial cell
Species: Homo sapiens
Database: Gene Ontology annotations
Description: The attachment of a leukocyte to an arterial endothelial cell via adhesion molecules.
Identifier: GO:0061757
Parent terms: is a leukocyte adhesion to vascular endothelial cell
Aspect: biological process
Evidence codes: ISS sequence or structural similarity

Genes annotated directly (1):
- SLC39A8 (solute carrier family 39 member 8): acts upstream of, ISS
